SLC11A2
Homo sapiens, miEAA, NPInter mature

microRNAs (85):
hsa-miR-100-3p, hsa-miR-1197, hsa-miR-1229-3p, hsa-miR-1236-3p, hsa-miR-1252-5p, hsa-miR-1260a, hsa-miR-1260b, hsa-miR-1264, hsa-miR-1306-3p, hsa-miR-130a-3p, hsa-miR-138-2-3p, hsa-miR-140-3p, hsa-miR-145-3p, hsa-miR-151a-3p, hsa-miR-154-3p, hsa-miR-155-3p, hsa-miR-15a-3p, hsa-miR-15b-3p, hsa-miR-16-1-3p, hsa-miR-188-3p, hsa-miR-195-3p, hsa-miR-197-3p, hsa-miR-19a-3p, hsa-miR-19b-1-5p, hsa-miR-204-5p,
hsa-miR-2052, hsa-miR-2053, hsa-miR-20b-3p, hsa-miR-21-3p, hsa-miR-211-5p, hsa-miR-221-3p, hsa-miR-223-3p, hsa-miR-224-3p, hsa-miR-23a-3p, hsa-miR-23b-3p, hsa-miR-26b-3p, hsa-miR-296-3p, hsa-miR-30a-3p, hsa-miR-30d-3p, hsa-miR-30e-3p, hsa-miR-3121-3p, hsa-miR-3148, hsa-miR-3155a, hsa-miR-3157-5p, hsa-miR-3168, hsa-miR-3184-5p, hsa-miR-362-5p, hsa-miR-375-3p, hsa-miR-377-3p, hsa-miR-378a-5p,
hsa-miR-378c, hsa-miR-422a, hsa-miR-424-3p, hsa-miR-4254, hsa-miR-4263, hsa-miR-4273, hsa-miR-4277, hsa-miR-4279, hsa-miR-4287, hsa-miR-4328, hsa-miR-466, hsa-miR-483-3p, hsa-miR-488-3p, hsa-miR-497-3p, hsa-miR-500b-5p, hsa-miR-505-3p, hsa-miR-514a-3p, hsa-miR-514b-3p, hsa-miR-518c-3p, hsa-miR-522-3p, hsa-miR-543, hsa-miR-545-3p, hsa-miR-551b-3p, hsa-miR-569, hsa-miR-570-3p,
hsa-miR-607, hsa-miR-622, hsa-miR-629-3p, hsa-miR-657, hsa-miR-664a-3p, hsa-miR-6866-3p, hsa-miR-885-3p, hsa-miR-93-3p, hsa-miR-940, hsa-miR-944
